Relations of Homo sapiens CCDC22 in MSigDB transcription factor motif sets, through Pathway Commons

CCDC22 has its expression controlled by LEF1; RFX1.